Organism: Homo sapiens
Source: Harmonizome dataset TargetScan Predicted Conserved microRNA Targets
Set type: microRNA
Association: target gene-microRNA associations predicted using conserved miRNA seed sequences
Measurement: association by computational motif search

Genes (218):
R3HDM1, PXDN, KCNA4, LCORL, WBP11, MMACHC, SNX18, FMR1, PYROXD1, NACC2, ELL2, ZNF423, CRAMP1, CALM3, NCAN, H2BC18, FUT8, FABP5, NBN, HNRNPD, SFTA3, DOK6, FAM149B1, CERS6, RAB39B,
HMMR, LHX6, TMEM97, THAP6, VTI1B, YWHAE, SRSF10, CLCN5, GPR88, STYX, SLC23A2, POU2F1, CACNG2, GABRA4, FBXL17, RPGRIP1L, PTEN, SNX31, DAZAP2, TTC39C, EMCN, BAG5, HSF5, ACVR1, RPS6KA3,
NIPBL, SYNCRIP, KITLG, UNC5C, APPL1, ESRRG, NEK9, CRLS1, TUBB1, NSL1, EGR1, CCDC178, PLXNA4, QKI, PABPC5, SHISA9, ZDHHC3, BCL2L1, NCBP3, DSTN, MAP1LC3B, SEC24C, PIK3R3, MEF2A, MRPL52,
COMMD2, HOXC4, NRG3, VAMP4, SLC25A15, JPH4, RAD23B, SESTD1, MTMR9, TTC31, IRS2, TMEM260, TP53INP1, ZNF655, SLC22A8, SRP19, ARID4B, FIGN, BTLA, PDAP1, MAGI2, VCP, SHOC2, SH3RF3, IREB2,
LRRC57, HERC3, ARHGEF9, PTCH1, USP47, TMEM231, TBR1, SMAD4, BTG1, ZNF768, PPP2CA, VAPA, MIER1, NHS, LMO3, ZC3H6, ZNRF1, TARDBP, ACP3, ADGRL2, ZNF280C, TANC2, FOXP1, TCF12, RAB33B,
RNLS, RAP1B, LIN7C, YIPF6, HSPA12A, CADM3, MYH11, HPGD, AGPS, OPRK1, LDLR, TIMM8A, NFAM1, LYRM2, RREB1, FAM120C, COMMD6, MIER3, ERCC6L2, ATP8A1, TRERF1, BICD2, IRAG1, STAMBP, TGM5,
NCOA7, PCNX1, SP8, ULK2, GLO1, PHF13, RBFOX2, KCNN1, SRGAP2, NCDN, ANKRD13A, GDE1, FOXN3, MBNL3, ONECUT2, RUBCN, TNFRSF11A, UBFD1, PTPN11, AIF1L, TIMP3, FOXP2, MAPK1IP1L, UMPS, DDX6,
NOVA1, ABCC9, PBX1, RAB14, ALDH1L2, MAP9, HMGB3, NOL4L, RBBP5, KCNQ3, EPHA10, SERTAD2, PPM1E, ACVR2B, BAHCC1, PTP4A1, LCOR, SORCS1, EPHA7, BNC2, JCAD, OPA1, MCC, SP3, PDK3,
TMEM132B, GIT1, PELI2, GPR155, SOCS7, SRSF3, SH3PXD2A, MCTS1, ADCYAP1R1, ANTXR2, TMEM178B, KIF5C, BTBD9, KSR2, CYB5B, ANKFY1, LRP6, PURB

Gene set: hsa-miR-3545-3p
Link: http://www.targetscan.org/cgi-bin/targetscan/vert_70/targetscan.cgi?mirg=hsa-miR-3545-3p
